Set: Unmethylated CpG Binding (GO:0045322)
Species: Homo sapiens
Database: Enrichr library GO Molecular Function 2026
Set type: genes annotated to a Gene Ontology molecular function
Resource: http://www.geneontology.org/

Genes (9):
- CXXC1 (CXXC finger protein 1)
- DNMT3A (DNA methyltransferase 3 alpha)
- FBXL19 (F-box and leucine rich repeat protein 19)
- KDM2A (lysine demethylase 2A)
- KDM2B (lysine demethylase 2B)
- KMT2A (lysine methyltransferase 2A)
- KMT2B (lysine methyltransferase 2B)
- MBD1 (methyl-CpG binding domain protein 1)
- TLR9 (toll like receptor 9)
